# WAY-645918

Organism: Homo sapiens
Source: Probes & Drugs

Targets (11):
- FFP: biochemical pActivity 5.16
- LEF: biochemical pActivity 5.0
- TGR: biochemical pActivity 5.6
- MEN1 (menin 1): biochemical pActivity 4.62
- ALDH1A1 (aldehyde dehydrogenase 1 family member A1): biochemical pActivity 4.9
- POLB (DNA polymerase beta): biochemical pActivity 4.7
- AMPC: biochemical pActivity 4.3
- HSD17B10 (hydroxysteroid 17-beta dehydrogenase 10): biochemical pActivity 4.5
- HPGD (15-hydroxyprostaglandin dehydrogenase): biochemical pActivity 4.5
- PKM (pyruvate kinase M1/2): biochemical pActivity 6.95
- KMT2A (lysine methyltransferase 2A): biochemical pActivity 4.62
